Organism: Mus musculus
Source: Gene Ontology annotations
Aspect: biological process
Evidence codes: IBA biological aspect of ancestor; IEA electronic annotation; IMP mutant phenotype; ISO sequence orthology; ISS sequence or structural similarity

Genes annotated directly (16):
- Abce1 (ATP-binding cassette, sub-family E member 1): acts upstream of or within, ISO | involved in, ISS; IEA; ISO
- Ankzf1 (ankyrin repeat and zinc finger domain containing 1): involved in, ISS; ISO
- Ascc3 (activating signal cointegrator 1 complex subunit 3): acts upstream of or within, ISO | involved in, ISS; IEA; ISO
- Cdk5rap3 (CDK5 regulatory subunit associated protein 3): involved in, IEA; ISO
- Elac1 (elaC ribonuclease Z 1): acts upstream of or within, ISO | involved in, IEA; ISO
- Gigyf2 (GRB10 interacting GYF protein 2): acts upstream of or within, ISO | involved in, IEA; ISO
- Gtpbp2 (GTP binding protein 2): acts upstream of or within, IMP PMID:25061210
- Hbs1l (Hbs1-like (S. cerevisiae)): involved in, IBA; ISO
- Ltn1 (listerin E3 ubiquitin protein ligase 1): involved in, IBA; IEA; ISO
- Nemf (nuclear export mediator factor): acts upstream of or within, ISO | involved in, IBA; IEA; ISO
- Otud3 (OTU domain containing 3): acts upstream of or within, ISO
- Trip4 (thyroid hormone receptor interactor 4): involved in, IEA; ISS; ISO
- Trnt1 (tRNA nucleotidyl transferase, CCA-adding, 1): involved in, IEA; ISO
- Ufsp2 (UFM1-specific peptidase 2): involved in, IEA; ISO
- Usp21 (ubiquitin specific peptidase 21): acts upstream of or within, ISO
- Zfp598 (zinc finger protein 598): involved in, IEA; ISS; IBA; ISO

Genes annotated directly: involved in, ISS; IBA; IEA; ISO (4):
Pelo, Rack1, Rnf25, Saysd1

Genes annotated directly: involved in, ISS; IEA; ISO (13):
Usp10 Ptrh1 Ufl1 Gcn1 Skic3 Tcf25 Rnf14 Skic8 Rchy1 Klhdc10 Ddrgk1 Skic2 Ascc2

Genes annotated directly: involved in, ISO (4):
- Mtres1 (mitochondrial transcription rescue factor 1)
- Eif4e2 (eukaryotic translation initiation factor 4E member 2)
- Mrpl58 (mitochondrial ribosomal protein L58)
- Mtrfr (mitochondrial translation release factor in rescue)

GO term: rescue of stalled cytosolic ribosome
A process of cytosolic translational elongation that takes place when a cytosolic ribosome has stalled during translation, and results in freeing the ribosome from the stalled translation complex.
Identifier: GO:0072344
Parent terms: is a cytoplasmic translational elongation; is a ribosome disassembly
Child terms with annotated genes: CAT tailing (3); protein-RNA covalent cross-linking repair (3); rescue of stalled mitochondrial ribosome (3)
